endoplasmic reticulum tubular network maintenance
Xenopus tropicalis, Gene Ontology annotations

The organization process that preserves the endoplasmic reticulum (ER) tubular network in a stable functional or structural state. The ER tubular network is the ER part that comprises the membranes with high curvature in cross-section.

Identifier: GO:0071788
Synonyms: ER tubular network maintenance
Parent terms: is a cellular component maintenance; is a endoplasmic reticulum tubular network organization
Aspect: biological process
Evidence codes: ISS sequence or structural similarity

Genes annotated directly (1):
- lnpk (lunapark, ER junction formation factor): acts upstream of or within, ISS
